# GOBP_NEGATIVE_REGULATION_OF_GENE_EXPRESSION_VIA_CHROMOSOMAL_CPG_ISLAND_METHYLATION

Organism: Homo sapiens
Source: MSigDB 2026.2.Hs, GO biological process

negative regulation of gene expression via chromosomal CpG island methylation

Members (13):
MYC, MECP2, PRMT5, ZNF445, HELLS, UHRF2, BRCA1, DNMT3A, UHRF1, WT1, USP7, DNMT1, MPHOSPH8

Exact source: GO:0044027
